neurodevelopmental disorder, nonprogressive, with spasticity and transient opisthotonus
Homo sapiens, GenCC gene-disease validity submissions

Identifier: MONDO:0859212

Genes (1):
- TNR (tenascin R): definitive (autosomal recessive, ClinGen) PMID:8626505 PMID:12882316; strong (autosomal recessive, Labcorp Genetics (formerly Invitae)) PMID:12882316 PMID:14529817; strong (autosomal recessive, PanelApp Australia) PMID:32099069
